Organism: Homo sapiens
Source: Human Phenotype Ontology gene annotations

Genes with this phenotype in their diseases (2):
- BMPR1B (bone morphogenetic protein receptor type 1B): acromesomelic dysplasia 3 (OMIM:609441, 1/1)
- COL10A1 (collagen type X alpha 1 chain): Metaphyseal chondrodysplasia, Schmid type (ORPHA:174, frequent)

Phenotype: Widened proximal tibial metaphyses
Identifier: HP:0005028
Synonyms: Wide innermost wide portion of shankbone bone; Wide innermost wide portion of shinbone bone
Parent terms: is a Metaphyseal widening
